GO term: uracil transmembrane transporter activity
Species: Escherichia coli K-12
Database: Gene Ontology annotations
Description: Enables the transfer of uracil, 2,4-dioxopyrimidine, from one side of a membrane to the other.
Identifier: GO:0015210
Parent terms: is a pyrimidine nucleobase transmembrane transporter activity
Child terms with annotated genes: uracil:monoatomic cation symporter activity (2)
Aspect: molecular function
Evidence codes: IDA direct assay; IMP mutant phenotype

Genes annotated directly (2):
- rutG (pyrimidine:H(+) symporter): enables, IMP PMID:20400551
- uraA (uracil:H(+) symporter UraA): enables, IDA PMID:21423164; IDA PMID:7721693
